Disease: immunodeficiency 84
Species: Xenopus laevis
Database: Alliance of Genome Resources disease annotations
Description: A primary immunodeficiency disease that is characterized by recurrent sinopulmonary infections from childhood associated with low levels of B cells and impaired early B-cell development and that has material basis in heterozygous mutation in the IKZF3 gene on chromosome 17q12-q21.
Identifier: DOID:0061054
Synonyms: IMD84
Parent terms: is a autosomal dominant disease; is a primary immunodeficiency disease
Evidence codes: IEA electronic annotation

Associated genes (2):
- ikzf3.L (IKAROS family zinc finger 3 L homeolog): implicated via orthology, IEA based on IKZF3 (Hsa)
- ikzf3.S (IKAROS family zinc finger 3 S homeolog): implicated via orthology, IEA based on IKZF3 (Hsa)
